nicotine degradation IV
Homo sapiens, Biocyc, Enrichment Map gene sets

Identifier: PWY66-201

Genes (13):
- AOX1 (aldehyde oxidase 1)
- CYP2A6 (cytochrome P450 family 2 subfamily A member 6)
- CYP2G1P (cytochrome P450 family 2 subfamily G member 1, pseudogene)
- CYP2S1 (cytochrome P450 family 2 subfamily S member 1)
- CYP2U1 (cytochrome P450 family 2 subfamily U member 1)
- CYP4X1 (cytochrome P450 family 4 subfamily X member 1)
- FMO2 (flavin containing dimethylaniline monoxygenase 2)
- FMO3 (flavin containing dimethylaniline monoxygenase 3)
- FMO4 (flavin containing dimethylaniline monoxygenase 4)
- FMO5 (flavin containing dimethylaniline monoxygenase 5)
- FMO6P (flavin containing dimethylaniline monoxygenase 6, pseudogene)
- UGT1A4 (UDP glucuronosyltransferase family 1 member A4)
- UGT2B11 (UDP glucuronosyltransferase family 2 member B11)
